ZBTB40 (zinc finger and BTB domain containing 40)
Homo sapiens, ChEA3 tissue library, colon

Content: genes co-expressed with the factor in samples of this tissue

Co-expressed genes (300):
TUT4 FNBP4 PRDM15 TNRC6C RBM33 BTAF1 TAF4B OGA NKTR CSPP1 PAXBP1 CEP128 LRRC37A4P SLF2 HNRNPH1 EDRF1 KANSL1 TNRC6A INTS2 PNISR UHRF2 SYCP2L TRIM33 SFSWAP ARHGAP11B
MYSM1 CHD2 CFAP43 PCF11 SFPQ RBBP6 NFAT5 KRR1 ZNF721 RP11-632K20.7 BPTF STAG3 MYCBP2 RAPGEF6 SF3B1 CLK4 CCDC66 GON4L ZFYVE26 BRIP1 RBM25 DDX6 HELLS FER GOLGA8B
PCNX1 COL4A4 DNHD1 MTF2 MDN1 DNAH10 UBAP1L MLLT10 MINAR1 TNKS MGA INVS DDX5 RNF169 MYH15 AHI1 WRN ZNF117 INTS3 POLG2 TSC1 SETD5 GUCY1B2 MED13L CEP95
RBM26 UBR5 YLPM1 EXOG LRRC39 ATM ARHGAP19 PIKFYVE KDM2B CEP85L ZKSCAN8 SLC38A2 SRSF11 SMG1P2 KAT6A LRP2BP KITLG DMTF1 BRAF UCP3 BDP1 METTL3 KMT2A MBTD1 NBPF26
PHIP DOCK3 PCNT COL4A3 PLCXD2 CEP192 ASB14 JARID2 SREK1 ATG14 TEX10 ZNF451 SEC22C TBCEL ARHGEF10 ZNF236 NRDC STXBP4 CACNA1B PRP4K ZMYM4 RP11-144O23.8 CEP295 PAPOLB CELF1
GPATCH2L ZBTB11 ZGRF1 RPS6KB1 ALMS1 ANKRD17 CHORDC1 PPHLN1 NUP153 OTUD3 NKIRAS1 MARK3 HERC2 NAA25 SENP6 TP53BP1 SACS ZNF407 USP34 CCNT1 SMG1P7 DCBLD2 OGT SCAF8 MTAP
ZFC3H1 ZNF778 CEP152 CEP97 HIF1AN RBM15 NBPF12 KIAA0753 MAK NOXRED1 YTHDC1 CRYBA1 SMG1 ZNF280C NEK1 CPLANE1 CPSF6 WDR27 WDR33 ZNF121 DDHD1 TRRAP VPS13A ARIH1 ATRX
MED17 HSF2 MAP3K4 SLC25A30 ZNF286A ARID2 NCBP3 CLDND1 RP11-102M11.1 VTI1A QRICH2 UBR4 INO80 SON SETX INPP4A G2E3 RUFY3 ARMC2 PHLDB2 ZNF594 PPP4R1L MSH4 POLE MOSMO
PAXIP1 SMCHD1 TPR CEP135 POLR3A VIRMA ZBTB35 NBPF9 BRWD1 ZBBX CREBBP TRIM66 CCNYL2 SMARCAD1 ARAP2 AHCTF1 DDX10 SP4 RPSAP52 CCSAP MRTFB TMED8 RP11-274B21.1 SMG1P5 DIDO1
CEP120 MPP3 CHD8 PPM1D HEATR6 AACSP1 ARHGAP29 EZH2 CBL ANKRD36 TASOR2 SEC31B OSBPL8 CNTNAP3B ZBED6 GPR75 SOCS7 ZNF621 NRDE2 XPC CCP110 RP11-1023L17.1 YEATS2 SMG1P3 MPHOSPH9
SMG1P1 LUC7L2 NBPF19 CCDC18 SLC4A7 THADA LTB4R2 TUBB8P1 CLDN20 VPS13B DZIP3 ATR ZNF292 NBPF20 DDX55 ATAD5 KRR1P1 CHD1 MEGF11 WDR11 TAS2R6P BANP NSD1 TIAM1 SUGP2
CDK13 RP11-723O4.6 LRRC37A2 CNTRL ITPRID2 PTPN4 MAP3K12 USP49 ZNF597 KNTC1 GNPDA2 CLASP2 MYO9A NUFIP2 TSGA10 ACIN1 B3GNT4 FUBP1 VWDE ZBTB20 KRABD2 DCP2 PKDREJ TRIM37 TRMT13
